Organism: Homo sapiens
Source: Enrichr library Rare Diseases GeneRIF ARCHS4 Predictions
Set type: genes associated with a disease
Resource: https://www.ncbi.nlm.nih.gov/gene/about-generif

Genes (200):
CCDC69, MYO9B, CYTH4, ADGRE5, VSIR, CD86, RNASET2, STXBP2, HLA-DQB1, NCF2, CTSH, HLA-DRA, SASH3, THEMIS2, ICAM3, NCF1, IRF9, CORO1A, ITGAX, FGD3, KLF13, PTPRE, STAT6, CSK, CYBB,
INPP5D, LRRC25, VASP, UBA7, MYO1F, PIK3CD, WAS, EFHD2, PILRA, FCGRT, MAP4K1, CTDSP1, ITGAM, HLA-C, PSTPIP1, LYN, ARAP1, KCNQ1, GNAI2, PPP1R18, CCDC88B, PTK2B, ARHGAP30, EHBP1L1, PLEKHO2,
PLBD1, LILRB2, ALOX5, OSCAR, TNFRSF1B, TEP1, ARRB2, IL10RA, HLA-B, PARVG, LGALS9, APBB1IP, SYK, SBNO2, DPEP2, CYBA, ARPC1B, ABTB1, BCL3, RIN3, MAN2B1, LAPTM5, SIGLEC9, DENND1C, TBXAS1,
CD4, TYK2, RELT, CD48, HLA-DMB, CTSS, TGFB1, RAPGEF1, TLR2, NCKAP1L, NBEAL2, XXBAC-BPG246D15.9, MOB3A, NRROS, OGFR, RASAL3, HCK, HLA-DRB3, PIK3R5, GRK2, TFEB, NADK, TYMP, GRN, UNC13D,
HLA-DMA, ARHGAP4, PTAFR, SPI1, AOAH, SLC15A3, HLA-E, PRKCD, ELF4, AP5B1, STX11, FCGR3A, LITAF, GPSM3, NLRC5, NCF1C, FCGR2B, FGR, MYD88, FERMT3, ARHGAP9, TCIRG1, SAMHD1, LSP1, NOD2,
GMIP, ARHGEF1, SELPLG, HLA-DPB1, SUN2, TAP1, ADAM8, IRF1, MYO1G, HK3, NCF1B, CD300LB, LILRB3, HCLS1, ARHGAP27, CCR1, RPS6KA1, PARP10, HLA-DPA1, AKNA, ADA2, MGAT1, IL4R, TNFSF13, RGS14,
RHOG, CFP, CORO7, PSD4, NCF4, ANXA11, PTPN6, TNFRSF14, SH3BP1, IRF5, PIK3AP1, HLA-DRB1, DOCK2, ATG16L2, ARHGAP45, CD53, ABCA7, SHKBP1, HLA-DOA, APOBR, DOK3, EVI2B, RASSF5, PPM1M, RAC2,
GRK6, WIPF1, MPEG1, LCP1, CSF2RB, UNC93B1, FMNL1, HLA-A, PLCB2, TMC6, TMEM127, FGD2, SECTM1, WDFY4, SMAP2, CD74, IL17RA, NFAM1, ADCY7, IL16, ARHGAP25, SIPA1, CD37, IFI30, CYTH1

Gene list: Thrombotic thrombocytopenic purpura acquired
